microRNA set: methylcrotonoyl-CoA carboxylase activity (GO:0004485)
Species: Mus musculus
Database: miEAA, GO Annotations indirect mature

microRNAs (1):
mmu-miR-340-5p
